Organism: Homo sapiens
Source: Enrichr library GeDiPNet 2023
Set type: genes associated with a disease
Resource: http://gedipnet.bicnirrh.res.in/

Genes (775):
A2ML1 AAAS AARS1 ABCA4 ABCC9 ABHD12 ABHD5 ACOX1 ACTB ACTC1 ACTN2 ACVR1 ACY1 ADAMTS3 ADGRV1 AFG2A AGBL5 AGRN AHI1 AHR AIFM1 ALDH18A1 ALG12 ALX1 ALX3
AMER1 AMMECR1 ANKH ANKRD1 ANKRD11 ANOS1 AP1S2 APC2 AQP4 AQP4-AS1 ARHGAP29 ARHGDIA ARHGEF18 ARID1B ARL2BP ARL3 ARL6 ARNT2 ARSG ARVCF ASAH1 ASCL1 ASXL3 ATP1A2 ATP1A3
ATP6AP1 ATP6V1B1 ATP6V1B2 ATRX B3GLCT BAG3 BAZ1B BBS10 BBS2 BCAP31 BCOR BCR BCS1L BEST1 BMP2 BMP4 BRAF BSND BTD BTK BTRC CA4 CACNA1A CAP2 CASK
CATSPER2 CCBE1 CCDC141 CCDC39 CCDC40 CCDC50 CCND1 CCNO CD151 CD164 CDC14A CDC42 CDCA7 CDH1 CDH11 CDH23 CDHR1 CEACAM16 CEP250 CEP78 CERKL CFAP298 CFAP300 CFAP418 CHAT
CHD7 CHN1 CHRNG CIB2 CISD2 CKMT1B CLCNKA CLCNKB CLDN14 CLIC5 CLIP2 CLRN1 CNGA1 CNGB1 CNOT1 COA8 COCH COG5 COL11A1 COL11A2 COL13A1 COL25A1 COL2A1 COL4A3 COL4A5
COL9A1 COL9A2 COL9A3 COMT COQ2 COQ6 COX10 COX14 COX15 COX20 COX6B1 COX8A CPLANE1 CRB1 CREB3L1 CRKL CRX CRYAB CRYM CSRP3 CTLA4 CTNND1 CYP7B1 DAB1 DCAF17
DCC DCDC2 DCHS1 DDB2 DEAF1 DES DGUOK DHCR7 DHDDS DHODH DHX38 DIABLO DIAPH1 DIAPH3 DLG1 DLST DLX4 DLX5 DLX6 DMD DMP1 DMXL2 DNAAF1 DNAAF11 DNAAF19
DNAAF2 DNAAF3 DNAAF4 DNAAF5 DNAAF6 DNAH1 DNAH11 DNAH5 DNAI1 DNAI2 DNAJB13 DNAJC3 DNAL1 DNASE1L3 DNM1L DNMT1 DOLK DRC1 DRC2 DRC4 DSG2 DSPP DUSP6 DUX4 EBP
ECE1 ECHS1 EDN3 EDNRA EDNRB EFNB1 EFTUD2 EIF3F ELMO2 ELN ENPP1 EPG5 EPS15L1 ERCC1 ERCC2 ERCC3 ERCC4 ERCC5 ERCC6 ERCC8 ERF ESPN ESRRB EXOSC2 EXT1
EYA1 EYA4 EYS FADD FAM149B1 FAM161A FANCI FAS FASTKD2 FAT4 FBN1 FEZF1 FGF10 FGF17 FGF3 FGF8 FGF9 FGFR1 FGFR2 FGFR3 FH FHL2 FKBP14 FKTN FLII
FLNA FLNB FLRT3 FOXC1 FOXE3 FOXI1 FOXRED1 FRAS1 FREM2 FRG1 FSCN2 FTO FZD4 GAB1 GABRD GALE GAS2L2 GATA1 GATA2 GATA3 GATAD1 GBA2 GDF5 GDNF GFER
GIPC3 GJA1 GJB2 GJB3 GJB6 GJC2 GLA GLI3 GLIS3 GMNN GMPPA GMPPB GNAS GP1BB GPC4 GRAP GRHL2 GRHL3 GRIP1 GSC GTF2I GTF2IRD1 GUCA1B GUCY2D HAAO
HACE1 HARS1 HARS2 HDAC4 HDAC8 HESX1 HGSNAT HIRA HLA-DPA1 HLA-DPB1 HOMER2 HOXA1 HOXA11 HOXA2 HOXB1 HS6ST1 HSD17B10 HSD17B4 HYDIN IARS2 IDH3A IDH3B IDUA IFT140 IFT172
IFT88 IGBP1 IGF1 IL17RD ILDR1 IMPDH1 IMPG2 IQSEC2 IRF6 IRX5 JMJD1C KARS1 KAT6B KCNAB2 KCNH1 KCNJ10 KDM6A KIAA0753 KIAA1549 KIF1B KIF7 KISS1R KITLG KIZ KLHL7
KMT2A KMT2D KRAS LAMA4 LDB3 LHX3 LIMK1 LMNA LMX1A LMX1B LONP1 LORICRIN LOXL3 LRAT LRP2 LRP4 LRP5 LRRC56 LRTOMT LZTR1 MAF MAFB MAK MAN2B1 MAP2K1
MAP3K20 MAP3K7 MAPK1 MASP1 MAX MBTPS2 MCIDAS MDH2 MECOM MED12 MEOX1 MERTK MET MFN2 MGAT2 MICOS13 MIR96 MITF MLXIPL MOGS MPZ MRAS MRPS2 MSX1 MT-ATP6
MT-CO1 MT-CO2 MT-CO3 MT-ND1 MT-ND2 MT-ND3 MT-ND4 MT-ND5 MT-ND6 MT-TE MT-TF MT-TH MT-TI MT-TK MT-TL1 MT-TN MT-TP MT-TQ MT-TS1 MT-TS2 MT-TV MT-TW MYBPC3 MYH3 MYH6
MYH7 MYH9 MYO15A MYO7A MYO9A MYPN NAGA NDP NDUFA1 NDUFA11 NDUFA6 NDUFAF1 NDUFAF2 NDUFAF3 NDUFAF4 NDUFAF5 NDUFB10 NDUFB11 NDUFB3 NDUFB9 NDUFS1 NDUFS2 NDUFS3 NDUFS4 NDUFS6
NDUFS7 NDUFS8 NDUFV1 NDUFV2 NEBL NECTIN1 NEK1 NEK2 NEU1 NEXN NF2 NFIX NIPBL NKX2-1 NLRC4 NLRP12 NLRP3 NME8 NOG NOTCH2 NOTCH3 NR2E3 NR4A2 NRAS NRL
NRTN NSD1 NSMF NUBPL ODAD1 ODAD2 ODAD3 ODAD4 OFD1 OPA1 OSBPL2 OSTM1 OTOA OTOF OTX2 PAX1 PAX2 PAX3 PCARE PCDH15 PCGF2 PCNT PDE6A PDE6B PDE6D
PDE6G PDGFRB PDK3 PDZD7 PERP PET100 PEX1 PEX10 PEX11B PEX12 PEX13 PEX14 PEX16 PEX19 PEX2 PEX26 PEX3 PEX5 PEX6 PEX7 PGM3 PHIP PHOX2B PHYH PIGL
PIGV PIK3R1 PJVK PLAA PLN PMP22 PNPLA2 PNPLA6 PNPT1 POGZ POLD1 POLG POLR1C POLR1D POLR2F POMGNT1 POR PORCN POU3F4 PPCS PPIP5K2 PRCD PRDM16 PRDM5 PRKCB
PROK2 PROKR2 PROM1 PRPF3 PRPF31 PRPF4 PRPF6 PRPF8 PRPH2 PRPS1 PRR12 PRRT2 PRRX1 PRSS23 PRTN3 PSEN1 PSEN2 PTDSS1 PTPN11 PTPN22 PTRH2 RAB23 RAC1 RAD21 RAF1
RAI1 RAP1A RAP1B RASA2 RBM20 RBM8A RBP3 RDH12 RECQL4 REEP6 RERE REST RET RFC1 RFC2 RFT1 RGR RHO RIPOR2 RIT1 RLBP1 RNF13 ROBO3 ROM1 RP1
RP2 RP9 RPE65 RPGR RPL10 RPS23 RPS28 RPS6KA3 RRAS RREB1 RRM2B RSPH1 RSPH3 RSPH4A RSPH9 S1PR2 SAG SALL1 SALL4 SBF2 SC5D SCAPER SCN1A SCN5A SCO1
SDHA SDHAF2 SDHB SDHC SDHD SEC24C SEM1 SEMA3A SEMA3C SEMA3D SEMA3E SEMA4A SERAC1 SETD2 SETD5 SF3B4 SGCD SGPL1 SIX1 SIX6 SKI SLC17A8 SLC18A3 SLC19A2 SLC25A1
SLC25A11 SLC25A24 SLC26A4 SLC26A5 SLC29A3 SLC35A2 SLC39A14 SLC44A4 SLC4A11 SLC52A2 SLC52A3 SLC5A7 SLC7A14 SLITRK6 SMC1A SMC3 SMCHD1 SMPX SNAI2 SNAP25 SNAP29 SNRNP200 SNRPB SOS1 SOS2
SOST SOX10 SOX2 SOX3 SPAG1 SPATA7 SPECC1L SPNS2 SPRY4 SPTLC1 ST3GAL5 STAC3 STAG2 STK36 STRC STXBP1 SUCLA2 SUFU SUMF1 SURF1 SYT2 TACO1 TACR3 TAF1A TANGO2
TBC1D24 TBL1Y TBL2 TBX1 TBX22 TCAP TCOF1 TCTN3 TECTA TFAP2A THRB TIMMDC1 TMC1 TMCO1 TMEM126B TMEM127 TMEM132E TMEM216 TMEM67 TMPO TMPRSS3 TNFRSF11A TNFRSF11B TNNC1 TNNI3
TNNT2 TOP3A TOPORS TP63 TPM1 TPRN TRAPPC11 TRPS1 TRPV3 TRPV4 TSHZ1 TSPEAR TSR2 TTC8 TTN TUB TULP1 TWIST1 TWNK TXNL4A TXNRD2 TYMP TYR UBB UBR1
UFD1 USH1C USH1G USH2A VAMP1 VCL VHL VPS11 VPS13B WDR11 WFS1 WHRN WNT10B WWTR1 XPA XPC XYLT2 YAP1 YME1L1 ZBTB20 ZMPSTE24 ZMYND10 ZNF408 ZNF469 ZNF513

Gene set: Hearing Loss
